lissencephaly type 1 due to doublecortin gene mutation
Homo sapiens, GenCC gene-disease validity submissions

Identifier: MONDO:0010239

Genes (1):
- DCX (doublecortin): strong (x-linked, Labcorp Genetics (formerly Invitae)) PMID:9489700 PMID:9618162; supportive (x-linked, Orphanet) PMID:20301364; definitive (x-linked, G2P) PMID:9489699 PMID:9489700
